Organism: Homo sapiens
Source: miEAA, NPInter mature

microRNAs (11):
hsa-miR-365b-3p hsa-miR-106b-3p hsa-miR-20b-3p hsa-miR-519d-3p hsa-miR-365a-3p hsa-miR-106a-3p hsa-miR-93-3p hsa-miR-7-2-3p hsa-miR-1298-5p hsa-miR-139-3p hsa-miR-526b-3p

microRNA set: C12orf73
